aminomethyltransferase activity
Pseudomonas aeruginosa PAO1, Gene Ontology annotations

Catalysis of the reaction: N(6)-[(R)-S(8)-aminomethyldihydrolipoyl]-L-lysyl-[protein] + (6S)-5,6,7,8-tetrahydrofolate = N(6)-[(R)-dihydrolipoyl]-L-lysyl-[protein] + (6R)-5,10-methylene-5,6,7,8-tetrahydrofolate + NH4+.

Identifier: GO:0004047
Parent terms: is a hydroxymethyl-, formyl- and related transferase activity
Aspect: molecular function
Evidence codes: IBA biological aspect of ancestor; IEA electronic annotation

Genes annotated directly (2):
- gcvT: enables, IEA; IBA
- gcvT2 (glycine cleavage system protein T2): enables, IEA; IBA
